Kinase: DYRK3 (dual specificity tyrosine phosphorylation regulated kinase 3)
Species: Homo sapiens
Database: KEA3, STRING library
Content: functional partners from STRING

Associated proteins (817):
FGA, TTI2, DUSP7, MAPK11, RHOA, STK32A, GPR61, DUSP15, EIF4E, ANXA8L1, RPS6KA4, GK5, SMARCA2, NOCT, NEK3, GTF3C1, DCAF11, GLI1, ERN2, XCR1, NEK2, SUMO1, ARHGAP45, ARHGEF10, AMPH,
ANKRD53, ANKRD61, GNA14, ACTG2, CHEK2, SORL1, TUBB4B, CDKN3, PPP2CB, ITPKB, STYX, WDR59, PRKAG1, TSN, EP400P1, DCAF10, EPM2A, PRKAB2, HNRNPA3, SLC13A5, DUSP3, ARF5, CERS5, HIC1, USP35,
ANKRD60, KIF2C, RPS25, ARL6IP1, HSD17B12, P4HTM, SYNJ2, CLK4, IL10, TPM2, PRKX, FAT4, USP41P, SRPK2, TRRAP, NFATC3, ARHGAP19, PADI1, TNKS, KIF19, RPS19BP1, AGL, PMS2, AK5, LONP2,
SSH3, RBM15, CHRNB4, EXOSC10, HNRNPA1, RIPK4, TPTE2, EIF2AK4, STYXL1, DUSP28, KIF18A, YWHAG, ANXA1, ARL5B, TRIM34, KLHDC10, GSK3B, RBBP4, TLE4, PPP2R1B, BRSK2, TIA1, PTPN5, PPP1CA, SRSF1,
MAP3K14, GRID2IP, TUBB8, RBM39, WDR27, CLK1, GMIP, SLF1, UFSP1, POU4F2, DUSP8, EIF4H, PTPN18, PPP2CA, CALM2, TNS2, ANKRD27, MYEF2, MAOA, EDC3, EPHA2, TUBB6, MARVELD1, ASB7, RBM25,
LIMK2, ARHGEF3, RABGEF1, EIF4B, PTPRR, CHRNA2, PCDH17, SRF, HSF4, NOP9, TBC1D24, SIRT7, PABPC1, RICTOR, PKN3, USP9X, CNOT1, ATP13A1, LMNB2, MAPK13, SRSF12, SRSF7, WAS, MAPK1, PRKAR1B,
SLC51A, PLK5, RBM34, CNOT8, PNRC1, IFRD1, CCND3, RCAN3, PA2G4, DUSP12, YWHAQ, TCF7L2, VPS39, POTEE, MSL2, TRNAU1AP, EPHA8, RAC2, PPP3CB, RBBP7, CDK13, TREH, RPL30, TRIP12, DNAJC6,
EHBP1L1, USP40, LEF1, POU4F3, MAPK4, EPHA6, WSB1, CUL3, COQ9, TUBA3E, DCAF1, EEF1G, POTEM, KCTD17, SRPK3, TPM1, HRAS, BOLL, MST1, RHPN2, ANKLE1, HNRNPAB, PRKACA, PDCD6IP, LEMD3,
ARL9, PTPN23, POLR3D, HIP1R, CDC37, NCAPH2, AAK1, GSK3A, ANXA11, TUBB4A, EIF4G1, RHOC, CSNK2B, PADI3, HIPK3, RRAD, SIRT5, EFTUD2, IDH2, FRYL, HNRNPCL1, INO80, HACE1, ZBED1, RABEP2,
SYTL1, MCM10, CPEB4, AURKB, CAND2, TUBA4A, ACTL7B, CHRNA6, ZAP70, WNT1, FBXO8, KATNA1, RNF10, PTPN20, TPR, PRPF6, FGG, NUCKS1, IMPA2, SUMO3, STK32B, ACTRT1, KIF2A, EPO, UBR5,
PPP3CC, RALGPS1, H2BC21, IPMK, GEM, TCF7, RRAS2, AKT1S1, NEU3, PHAX, GFM1, CLK2, MKRN2OS, ARL4A, SENP5, PADI2, VPS51, ARL4C, ASH1L, GYS1, ACTN2, CCDC86, DCAF7, GATA1, BICD1,
KIF23, SENP3, SKOR2, CHRNA4, DUSP29, TP53AIP1, USP28, ANXA2, EML2, SOS2, XPA, PAK4, CNBD2, EHBP1, PRKACG, PAK5, CYTH3, FUT1, SLC2A10, CDC14A, DAXX, WDR5, STYXL2, TUBB8B, CHCHD2,
CADPS2, SRSF10, USP18, DPYSL4, PIM3, PDIA5, DUSP2, TUBA1C, DUSP26, WDR13, KIF20A, SENP2, CHRNA3, UBR1, GK2, ARF1, CDC14B, PPP2R3C, RAP1A, AKT1, MEI1, POTEF, NEK9, RLBP1, RAP1B,
KLHDC2, SNRNP70, ARHGAP29, EP400, TCF7L1, SGK2, PDK2, TBC1D25, DUSP10, HNRNPDL, MOCS2, PRKAG2, KLHDC1, NCK2, PKM, SEPTIN5, WEE2, SNRNP35, AMBP, SIRT6, ALAS2, PADI4, MAP3K3, PPP3CA, ARF6,
TNS1, RGS1, MAPKAP1, ARL17A, CCND2, EPHA7, PIM2, UROS, CNOT7, ARFGEF2, FCAMR, ZCRB1, PTPN22, PTPN2, TIAL1, SPAG8, POTEJ, DUSP22, POTEB2, RACK1, APBB1, RAC3, SFN, TUBA1A, POTEI,
C1orf116, ACTR1B, PTPN7, STK38L, RNF4, TNS3, DGKE, MAPK3, MYO9A, JAK3, BCL2L14, FOSL1, STK32C, TFEC, ATAD2B, KIF5B, ANXA3, RBM23, GPR83, ARL14, TPTE, SPAG5, HSFX2, SGK1, ELK1,
CD44, SIRT3, CTNNB1, USP38, CSTF2, CDC42, SRSF4, EIF4A2, SRPK1, ARF4, IL6ST, YWHAH, WDR73, HNRNPM, RAB39B, RBM3, SON, USP25, EFL1, CHN2, TLE3, DUSP9, NFKBIL1, DUSP6, SRRM1,
POTEC, HIP1, HMMR, HASPIN, DDB1, KIF5C, MS4A8, ACTN3, G3BP1, KIF9, DYRK1A, KATNAL2, FUS, YES1, PRKAR2A, MON1B, ANKMY1, PSMC2, TBC1D21, IMPA1, FRY, ADK, ACTB, CIRBP, POU4F1,
HTT, ARF3, ARL6, PCCB, TBC1D15, ARL4D, ANK3, KDM4D, USP10, MAP3K11, DUSP1, BMP2K, PTPN11, SRSF9, NCCRP1, RPS6KB1, SDR42E1, TNS4, SLIRP, SLC2A13, DUSP19, HSFX1, MCM5, CDC37L1, HDAC8,
SRSF5, ACTN4, EEF2, ANXA10, ANKAR, PDK3, PSMC5, RIPK2, ZNF609, ACTA1, ARL17B, MAST1, TUBB2B, PAIP1, CSNK1D, CHRNB2, ANXA4, IP6K3, TUBA3C, ANKRD44, HNRNPA0, DUSP14, LATS2, FGGY, KIF18B,
CCAR2, ACTBL2, ANXA6, TP53, KIF6, PSMA1, PRPF8, YBEY, SLC35E3, TBC1D17, PLK2, PKMYT1, POTED, G3BP2, ACTR1A, GAK, TNKS2, GK, KATNAL1, SLC2A12, ACVR2A, SIRT4, ARHGEF10L, DCAF12, PLRG1,
CCNG2, HSF1, SLC35D3, CSNK1E, YWHAZ, USP48, PCDHB1, CENPE, KRAS, PRMT5, RPS6KB2, STK38, WEE1, HSD17B7, CLK3, AGXT2, PTEN, SGK3, PNP, UBE2I, SLC2A6, ANXA5, CAND1, SKOR1, SUMO4,
POTEH, ACTRT3, PASK, PPP4C, ADGRF5, PIDD1, SOS1, LEKR1, TUBB2A, SESN2, TMEM35A, MDM4, UFSP2, RHPN1, RASL11B, USP47, ACTL9, TPM3, NMNAT1, MRPL10, NNAT, NAMPT, MEF2D, ACTR10, PLK4,
ACTC1, SRSF6, MAP3K2, PTPRZ1, OGT, SHMT1, TUBB, CAMKK1, MAPK7, WDR88, SLC2A8, KIF3A, PLB1, PPP6C, DUSP16, KIF3B, TRA2A, MAP3K1, DUSP18, PLK3, KLF1, ANXA9, IP6K1, ACYP2, CDH23,
ANXA8, STKLD1, NUP107, JAZF1, PPP1CC, PPP5C, NTRK1, MAPKAPK5, SUMO2, MYO9B, IQCK, USP7, TUBA3D, MELK, EIF2D, ALAS1, PPM1G, NUP37, TPM4, RBM15B, DYRK1B, TRIB3, ACTL8, MTOR, HNRNPD,
PDK1, FMN1, SP3, DUSP23, SYNJ1, COQ7, MAT2A, RABEPK, DCP1A, AP3B1, MEF2C, DEPDC7, WSB2, AMBRA1, HNRNPA2B1, WDR5B, ANKRD65, EIF4G2, SSH2, ARG2, ANKDD1A, DUSP13B, WDR36, EIF4A1, PTPRG,
PANK4, ACTN1, ARL5A, ELAVL1, PTPN12, ACTL10, MAP6, GAS7, SCG5, MAP3K19, MAPK12, BBOX1, MLST8, SPEN, RHOB, RCAN1, TDRKH, BTRC, RALYL, CSTF2T, PAAF1, TUBE1, SIRT2, MARK3, USP34,
GYS2, NFATC2, TXK, HSF2, PRKAB1, IP6K2, PPP1CB, BCKDK, RHEB, RCAN2, PPP5D1P, H3-7, SRSF3, CACNA1D, WDR90, ATAD2, BICD2, MAPK14, NLRP9, FOXO3, SSH1, ATXN7L1, GAPVD1, ACTRT2, TRA2B,
RAC1, EIF2B5, TUBA1B, NCK1, SENP8, CSPP1, ZFPM1, EIF4G3, DUSP21, SHPK, MEF2B, ANK1, KIF22, HNRNPA1L2, SLC13A2, CCNG1, INPP1, DDX4, ARL11, TLE1, PRR16, PTPN1, DUSP5, PRKAG3, ITPKC,
SESN3, RAVER1, USP24, RALY, AXIN2, PLK1, FBXW11, CFAP52, PRKAR1A, FCMR, LRRK2, CTBP1, DUSP4, AHI1, MEF2A, MAPKAPK2, CALU, EPHB3, WDR49, CALM1, EIF3B, TSEN2, CHN1, SETD2, TRIM23,
SERF2, MON2, ERN1, SF3B1, PTPDC1, KLHDC9, SIRT1, RPTOR, DAZL, YWHAB, BRSK1, CFAP36, FOXO1, TTI1, ANK2, MRGPRF, TPK1, AXIN1, MTMR1, WDR38, ARL5C, EIF3A, PSMC1, PARM1, ANKEF1,
CADPS, CPLANE2, GPLD1, CCNL2, NRAS, GRWD1, TBCD, MAPK15, TRIB1, GBE1, PDK4, KIFC3, A1BG-AS1, ACTL7A, TSHB, YAP1, KIFC2, SMARCA4, RASA1, KIF12, RRM1, ANKDD1B, FBXO42, HNRNPC, KIF2B,
CPSF1, IGBP1, RNASEL, PRKACB, SENP1, ACTA2, ACTG1, ZNF618, YWHAE, PRKAR2B, ANXA7, FOXO4, TUBB1, POTEG, HNRNPCL2, ARFGEF1, ANXA13
